Organism: Rattus norvegicus
Source: Gene Ontology annotations
Aspect: biological process
Evidence codes: IEA electronic annotation; ISO sequence orthology; ISS sequence or structural similarity

Genes annotated directly (2):
- C8a (complement C8 alpha chain): involved in, IEA; ISO
- C8b (complement C8 beta chain): involved in, ISS; IEA; ISO

Genes annotated directly: involved in, ISO (4):
C2, C7, C8g, Cfb

Genes annotated directly: involved in, ISS; ISO (7):
- C6 (complement C6)
- C9 (complement C9)
- C5 (complement C5)
- C3 (complement C3)
- C4b (complement C4B)
- C4a (complement C4A (Rodgers blood group))
- Gzmk (granzyme K)

GO term: complement activation, GZMK pathway
Any process involved in the activation of any of the steps of the granzyme K pathway of the complement cascade which allows for the direct killing of microbes and the regulation of other immune processes.
Identifier: GO:0160257
Synonyms: complement activation, granzyme K pathway
Parent terms: is a complement activation; is a innate immune response
